GO term: regulation of autophagy
Species: Canis lupus familiaris
Database: Gene Ontology annotations
Description: Any process that modulates the frequency, rate or extent of autophagy. Autophagy is the process in which cells digest parts of their own cytoplasm.
Identifier: GO:0010506
Parent terms: is a regulation of catabolic process
Regulates: regulates autophagy
Child terms with annotated genes: negative regulation of autophagy (55); positive regulation of autophagy (95); regulation of macroautophagy (87); regulation of autophagy of mitochondrion (24); regulation of chaperone-mediated autophagy (5)
Aspect: biological process
Evidence codes: IBA biological aspect of ancestor; IEA electronic annotation; ISS sequence or structural similarity

Genes annotated directly (4):
- MTCL2 (microtubule crosslinking factor 2): involved in, IEA; IBA
- RAB8A (RAB8A, member RAS oncogene family): involved in, ISS
- RMC1 (regulator of MON1-CCZ1): involved in, IEA; IBA
- ULK1 (unc-51 like autophagy activating kinase 1): involved in, IEA; IBA

Genes annotated directly: involved in, IEA (30):
- KEAP1 (kelch like ECH associated protein 1)
- A0A8I3MXI0
- PIK3R2 (phosphoinositide-3-kinase regulatory subunit 2)
- PIP4K2A (phosphatidylinositol-5-phosphate 4-kinase type 2 alpha)
- MTCL1 (microtubule crosslinking factor 1)
- ATM (ATM serine/threonine kinase)
- PIP4K2B (phosphatidylinositol-5-phosphate 4-kinase type 2 beta)
- DRAM2 (DNA damage regulated autophagy modulator 2)
- CISD2 (CDGSH iron sulfur domain 2)
- MTMR4 (myotubularin related protein 4)
- PIK3R4 (phosphoinositide-3-kinase regulatory subunit 4)
- USP13 (ubiquitin specific peptidase 13)
- CISD1 (CDGSH iron sulfur domain 1)
- TPCN2 (two pore segment channel 2)
- BCL2 (BCL2 apoptosis regulator)
- WDR41 (WD repeat domain 41)
- CLN3 (CLN3 lysosomal/endosomal transmembrane protein, battenin)
- UVRAG (UV radiation resistance associated)
- MTCL3 (MTCL family member 3)
- MTOR (mechanistic target of rapamycin kinase)
- PRKN (parkin RBR E3 ubiquitin protein ligase)
- A0A8I3PMH8
- WDR24 (WD repeat domain 24)
- MAPK15 (mitogen-activated protein kinase 15)
- LRRK2 (leucine rich repeat kinase 2)
- MTMR3 (myotubularin related protein 3)
- FBXL2 (F-box and leucine rich repeat protein 2)
- CHMP4B (charged multivesicular body protein 4B)
- RAB39B (RAB39B, member RAS oncogene family)
- SMCR8 (SMCR8-C9orf72 complex subunit)

Genes annotated directly: involved in, IBA; IEA (11):
A0A8I3N540, C9orf72, DEPP1, DRAM1, GPR137, GPR137B, RPTOR, ULK2, ULK3, USP10, WAC

Further genes annotated to more specific terms (148):
- A0A8I3P1P7
- ADRB2 (adrenoceptor beta 2)
- AMBRA1 (autophagy and beclin 1 regulator 1)
- ATG101 (autophagy related 101)
- ATG12 (autophagy related 12)
- ATG13 (autophagy related 13)
- ATG14 (autophagy related 14)
- ATG2A (autophagy related 2A)
- ATG5 (autophagy related 5)
- ATP13A2 (ATPase cation transporting 13A2)
- ATP5IF1 (ATP synthase inhibitory factor subunit 1)
- BAG3 (BAG cochaperone 3)
- BMF (Bcl2 modifying factor)
- CALCOCO2 (calcium binding and coiled-coil domain 2)
- CCNY (cyclin Y)
- CDC37 (cell division cycle 37, HSP90 cochaperone)
- CDK5RAP3 (CDK5 regulatory subunit associated protein 3)
- CERS1 (ceramide synthase 1)
- CHEK2 (checkpoint kinase 2)
- CLEC16A (C-type lectin domain containing 16A)
- CPTP (ceramide-1-phosphate transfer protein)
- CTSA (cathepsin A)
- CTTN (cortactin)
- DAP (death associated protein)
- DAPL1 (death associated protein like 1)
- DCN (decorin)
- DDRGK1 (DDRGK domain containing 1)
- DELE1 (DAP3 binding cell death enhancer 1)
- DEPDC5 (DEP domain containing 5, GATOR1 subcomplex subunit)
- DHRSX (dehydrogenase/reductase X-linked)
- EGFR (epidermal growth factor receptor)
- EIF4G1 (eukaryotic translation initiation factor 4 gamma 1)
- ENDOG (endonuclease G)
- EP300 (E1A binding protein p300)
- ERFE (erythroferrone)
- FBXL4 (F-box and leucine rich repeat protein 4)
- FBXO7 (F-box protein 7)
- FBXW7 (F-box and WD repeat domain containing 7)
- FEZ2 (fasciculation and elongation protein zeta 2)
- FKBP8 (FKBP prolyl isomerase 8)
- FLCN (folliculin)
- FOXK1 (forkhead box K1)
- FOXK2 (forkhead box K2)
- FOXO1 (forkhead box O1)
- FOXO3 (forkhead box O3)
- FYCO1 (FYVE and coiled-coil domain autophagy adaptor 1)
- GBA1 (glucosylceramidase beta 1)
- GFAP (glial fibrillary acidic protein)
- GNAI3 (G protein subunit alpha i3)
- GSK3A (glycogen synthase kinase 3 alpha)
- GSK3B (glycogen synthase kinase 3 beta)
- HDAC6 (histone deacetylase 6)
- HK2 (hexokinase 2)
- HMGB1 (high mobility group box 1)
- HSPB8 (heat shock protein family B (small) member 8)
- HTRA2 (HtrA serine peptidase 2)
- HTT (huntingtin)
- HUWE1 (HECT, UBA and WWE domain containing E3 ubiquitin protein ligase 1)
- IFNG (interferon gamma)
- IKBKG (inhibitor of nuclear factor kappa B kinase regulatory subunit gamma)
- IL10RA (interleukin 10 receptor subunit alpha)
- IL4 (interleukin 4)
- IRGQ (immunity related GTPase Q)
- KDM4A (lysine demethylase 4A)
- KLHL22 (kelch like family member 22)
- LARP1 (La ribonucleoprotein 1, translational regulator)
- LEP (leptin)
- LEPR (leptin receptor)
- LRSAM1 (leucine rich repeat and sterile alpha motif containing 1)
- LZTS1 (leucine zipper tumor suppressor 1)
- MCL1 (MCL1 apoptosis regulator, BCL2 family member)
- MEFV (MEFV innate immunity regulator, pyrin)
- MTM1 (myotubularin 1)
- MTMR9 (myotubularin related protein 9)
- NOD1 (nucleotide binding oligomerization domain containing 1)
- NPRL2 (NPR2 like, GATOR1 complex subunit)
- NPRL3 (NPR3 like, GATOR1 complex subunit)
- NUPR1 (nuclear protein 1, transcriptional regulator)
- OPTN (optineurin)
- PAFAH1B2 (platelet activating factor acetylhydrolase 1b catalytic subunit 2)
- PARL (presenilin associated rhomboid like)
- PHF23 (PHD finger protein 23)
- PIK3C2A (phosphatidylinositol-4-phosphate 3-kinase catalytic subunit type 2 alpha)
- PIM2 (Pim-2 proto-oncogene, serine/threonine kinase)
- PINK1 (PTEN induced kinase 1)
- PLEKHF1 (pleckstrin homology and FYVE domain containing 1)
- PLK3 (polo like kinase 3)
- PPTC7 (protein phosphatase targeting COQ7)
- PRKAA1 (protein kinase AMP-activated catalytic subunit alpha 1)
- PRKAA2 (protein kinase AMP-activated catalytic subunit alpha 2)
- PSMD14 (proteasome 26S subunit, non-ATPase 14)
- QSOX1 (quiescin sulfhydryl oxidase 1)
- RAB37 (RAB37, member RAS oncogene family)
- RALB (RAS like proto-oncogene B)
- RASIP1 (Ras interacting protein 1)
- RB1CC1 (RB1 inducible coiled-coil 1)
- RNF31 (ring finger protein 31)
- RPGR (retinitis pigmentosa GTPase regulator)
- RRAGA (Ras related GTP binding A)
- RRAGB (Ras related GTP binding B)
- RRAGC (Ras related GTP binding C)
- RRAGD (Ras related GTP binding D)
- RUBCN (rubicon autophagy regulator)
- RUFY4 (RUN and FYVE domain containing 4)
- SCFD1 (sec1 family domain containing 1)
- SESN1 (sestrin 1)
- SESN2 (sestrin 2)
- SESN3 (sestrin 3)
- SETD2 (SET domain containing 2, histone lysine methyltransferase)
- SH3BP4 (SH3 domain binding protein 4)
- SLC25A4 (solute carrier family 25 member 4)
- SLC35D3 (solute carrier family 35 member D3)
- SNCA (synuclein alpha)
- SNRNP70 (small nuclear ribonucleoprotein U1 subunit 70)
- SNX18 (sorting nexin 18)
- SNX4 (sorting nexin 4)
- SNX7 (sorting nexin 7)
- STAT3 (signal transducer and activator of transcription 3)
- STK11 (serine/threonine kinase 11)
- SVIP (small VCP interacting protein)
- TBC1D25 (TBC1 domain family member 25)
- TBK1 (TANK binding kinase 1)
- TECPR1 (tectonin beta-propeller repeat containing 1)
- TFEB (transcription factor EB)
- TMEM39A (transmembrane protein 39A)
- TMEM59 (transmembrane protein 59)
- TP53INP1 (tumor protein p53 inducible nuclear protein 1)
- TPCN1 (two pore segment channel 1)
- TRIM21 (tripartite motif containing 21)
- TRIM22 (tripartite motif containing 22)
- TRIM23 (tripartite motif containing 23)
- TRIM25 (tripartite motif containing 25)
- TRIM27 (tripartite motif containing 27)
- TRIM32 (tripartite motif containing 32)
- TRIM65 (tripartite motif containing 65)
- TSC2 (TSC complex subunit 2)
- TSPO (translocator protein)
- UBQLN1 (ubiquilin 1)
- UBQLN4 (ubiquilin 4)
- UBR4 (ubiquitin protein ligase E3 component n-recognin 4)
- USP20 (ubiquitin specific peptidase 20)
- USP30 (ubiquitin specific peptidase 30)
- USP36 (ubiquitin specific peptidase 36)
- VPS13C (vacuolar protein sorting 13 homolog C)
- WDR6 (WD repeat domain 6)
- WIPI1 (WD repeat domain, phosphoinositide interacting 1)
- WNK1 (WNK lysine deficient protein kinase 1)
- ZDHHC19 (zinc finger DHHC-type palmitoyltransferase 19)
